Organism: Homo sapiens
Source: Enrichr library GO Biological Process 2026
Set type: genes annotated to a Gene Ontology biological process
Resource: http://www.geneontology.org/

Genes (40):
SRC, RAD17, TERF2IP, H1-0, CDC6, XRCC5, ANKRD1, WAPL, H1-1, TERF2, H1-3, PDS5A, ENPP7, NIBAN2, H1-2, ATR, ERCC1, S100A11, MSH6, ERCC4, GTPBP4, H1-8, GDF2, SLFN11, CDKN1A,
SUB1, RPS3, H1-5, BLM, H1-7, DACH1, RTEL1, TSPYL2, H1-6, GMNN, TERF1, H1-10, H1-4, MSH2, MSH3

Set: Negative Regulation of DNA Metabolic Process (GO:0051053)
